# podocyte apoptotic process

Organism: Rattus norvegicus
Source: Gene Ontology annotations
Aspect: biological process
Evidence codes: IMP mutant phenotype; ISO sequence orthology

Any apoptotic process in a glomerular visceral epithelial cell.

Genes annotated directly (2):
- Abl1 (ABL proto-oncogene 1, non-receptor tyrosine kinase): involved in, IMP PMID:23515840
- Ednra (endothelin receptor type A): involved in, ISO

Identifier: GO:1903210
Synonyms: glomerular podocyte apoptotic process; glomerular visceral epithelial cell apoptotic process
Parent terms: is a epithelial cell apoptotic process
